Organism: Dictyostelium discoideum
Source: Gene Ontology annotations
Aspect: biological process
Evidence codes: IBA biological aspect of ancestor

Genes annotated directly (1):
- DDB_G0282801 (involucrin repeat-containing protein): involved in, IBA

Further genes annotated to more specific terms (9):
DDB_G0289141, aif, pARTg, DDB_G0286613, adprt3, adprt1B, adprt4, adprt1A, pARTf

GO term: regulation of membrane potential
Any process that modulates the establishment or extent of a membrane potential, the electric potential existing across any membrane arising from charges in the membrane itself and from the charges present in the media on either side of the membrane.
Identifier: GO:0042391
Parent terms: is a regulation of biological quality
Child terms with annotated genes: positive regulation of membrane potential (8); regulation of mitochondrial membrane potential (9)
